microRNA set: KIAA0100
Species: Homo sapiens
Database: miEAA, NPInter precursor

microRNAs (3):
hsa-mir-320a, hsa-mir-421, hsa-mir-98
